# malignant hyperthermia

Organism: Mus musculus
Source: Rat Genome Database disease ontology annotations
Evidence codes: IAGP association of genotype and phenotype; IMP mutant phenotype; ISO sequence orthology

A muscle tissue disease that is characterized by a drastic and uncontrolled increase in skeletal muscle oxidative metabolism, which overwhelms the body's capacity to supply oxygen, remove carbon dioxide, and regulate body temperature and that has material basis in heterozygous mutation in the ryanodine receptor gene (RYR1) on chromosome 19q13. Manifestations of malignant hyperthermia (MH) are precipitated by certain volatile anesthetics (i.e., halothane, isoflurane, sevoflurane, desflurane, enflurane), either alone or in conjunction with a depolarizing muscle relaxant (specifically, succinylcholine).

Genes annotated directly (11):
- Trpc1 (transient receptor potential cation channel, subfamily C, member 1): ISO from ClinVar PMID:35849058
- Cacna1s (calcium channel, voltage-dependent, L type, alpha 1S subunit): ISO from CTD; ISO from ClinVar PMID:10074484; ISO from ClinVar PMID:10523403; 3 more | susceptibility, ISO from OMIM
- Slc22a12 (solute carrier family 22 (organic anion/cation transporter), member 12): ISO from ClinVar PMID:22194875
- Slc8a3 (solute carrier family 8 (sodium/calcium exchanger), member 3): ISO from ClinVar PMID:35849058
- Ryr1 (ryanodine receptor 1, skeletal muscle): IAGP from MouseDO; IMP PMID:30236258; ISO from CTD; 20 more | susceptibility, ISO from OMIM | treatment, IMP PMID:34257294; IMP PMID:34980804
- Asph (aspartate-beta-hydroxylase): ISO from ClinVar
- Hsp90aa1 (heat shock protein 90, alpha (cytosolic), class A member 1): ISO from ClinVar PMID:35849058
- Pygm (muscle glycogen phosphorylase): ISO from ClinVar PMID:35849058
- Casq1 (calsequestrin 1): IMP PMID:19237502
- Cacng1 (calcium channel, voltage-dependent, gamma subunit 1): ISO from ClinVar PMID:35849058; ISO PMID:8395940
- Trpv1 (transient receptor potential cation channel, subfamily V, member 1): ISO from ClinVar PMID:25741868

Further genes annotated to more specific terms (5):
Chrna1 Chrnd Chrng Myh3 Stac3

Identifier: DOID:8545
Synonyms: anesthesia hyperthermia; anesthesia related hyperthermia; anesthesia related hyperthermias; malignant hyperpyrexia; malignant hyperpyrexia due to anesthesia; malignant hyperpyrexias
Parent terms: is a autosomal dominant disease; is a muscle tissue disease; is a Postoperative Complications; is a Hyperthermia; is a Intraoperative Complications
Child terms with annotated genes: congenital myopathy 13 (1); contractures, pterygia, and spondylocarpotarsal fusion syndrome (4); King Denborough syndrome (1); Malignant Fever (1)
